Compound: SKF-97416
Species: Homo sapiens
Database: Probes & Drugs

Targets (12):
- PI4K2A (phosphatidylinositol 4-kinase type 2 alpha): biochemical pActivity 4.72
- RIOK2 (RIO kinase 2): inhibitor; biochemical pActivity 5.8
- CSNK1A1 (casein kinase 1 alpha 1): inhibitor; biochemical pActivity 5.65
- MAP2K1 (mitogen-activated protein kinase kinase 1): inhibitor; biochemical pActivity 5.74
- MAP3K20 (mitogen-activated protein kinase kinase kinase 20): inhibitor; biochemical pActivity 5.98
- AKT2 (AKT serine/threonine kinase 2): inhibitor; biochemical pActivity 5.67
- PI4K2B (phosphatidylinositol 4-kinase type 2 beta): biochemical pActivity 4.72
- COQ8A (coenzyme Q8A): inhibitor; biochemical pActivity 6.81
- NQO1 (NAD(P)H quinone dehydrogenase 1): inhibitor; biochemical pActivity 5.85
- PI4KA (phosphatidylinositol 4-kinase alpha): biochemical pActivity 4.72
- AKT1 (AKT serine/threonine kinase 1): inhibitor; biochemical pActivity 5.67
- PI4KB (phosphatidylinositol 4-kinase beta): biochemical pActivity 4.72
